# dystonia 33

Organism: Homo sapiens
Source: Alliance of Genome Resources disease annotations
Evidence codes: IAGP association of genotype and phenotype

A dystonia characterized by a neurologic disorder with onset of focal or generalized dystonia in the first decades of life (from early childhood to adolescence) that has material basis in heterozygous mutation in the EIF2AK2 gene on chromosome 2p22.

Associated genes (1):
- EIF2AK2 (eukaryotic translation initiation factor 2 alpha kinase 2): implicated, IAGP

Identifier: DOID:0060940
Synonyms: DYT33
Parent terms: is a autosomal dominant disease; is a autosomal recessive disease; is a dystonia
